# MJ

Organism: Homo sapiens
Source: Harmonizome dataset CCLE Cell Line Gene Expression Profiles
Set type: cell line
Association: gene-cell line associations by differential expression of gene across cell lines
Measurement: gene expression by microarray

High expression (412):
DYDC1, LYLDT1, CCR4, FOXP3, TRAV36DV7, TIGIT, IPO11, ICOS, OTP, IL5, LRRC70, TNFRSF11A, PCGEM1, ZMIZ1, CXCL10, PDE4B, CHAC2, RBM17, MYO1E, DRC9, CIMAP2, LTA, GBP5, IKZF3, CRTAM,
TMPRSS11B, TNFRSF4, CCL1, IFNG, IL9, PGM5, ASB3, IL12RB2, IL2RA, COQ2, BATF, LINC00309, CCN3, CDH8, GSX1, CELA3B, CD6, FANK1, ETV7, IGSF11-AS1, ZCCHC2, PWWP3B, S1PR1, PPID, CD5,
MIIP, CHRNA6, SLC7A10, STAT5B, SNRNP27, FAM241A, LCE1B, BAX, IL13, LOC284395, TNFAIP8, DMRT2, IKZF4, MYRIP, PHKA1-AS1, IL17RB, UBD, GBA3, GK, CD2, TNIP3, ZPBP2, CRYGB, TYW5, CCR8,
RGS1, HNRNPLL, CYTIP, GPR68, TRAV26-2, MITD1, LOC285819, TAP1, CREB1, MRPL19, TNFRSF18, DDHD1, TNFRSF8, JPH4, CCR7, GJB2, EZH2, ST8SIA4, CYP7B1, PGLYRP4, SIX3, DNAI3, GPR55, UCP3, GPR132,
OLIG3, KIAA0586, PTGER4, ERVV-1, CPXCR1, ACTR2, OSM, LAIR2, PI4K2B, IRF5, TBX21, CYP1A2, EXOC4, ACAT1, CASP3, FAM181A-AS1, PCBP1, TRAF1, RAP1A, GPR171, PTGS2, SGMS1, ASCC3, FOXR1, DCP1B,
KRTAP2-1, ST7-AS2, ARPC2, PIK3R1, SQOR, NFKB2, TSLIG3B, SPAG11B, KCNH4, SLC66A2, PSMB9, SOCS1, OR2J3, ASB2, UBE3B, JUNB, DNAAF6, TTC27, C21orf91-OT1, ATP1B2, NME7, FUT7, SMYD5, ARID5A, HTRA2,
RNF213, PSMB8, ADAMDEC1, RUNX3, AIM2, HCG4B, CMAHP, IFNA2, RAD51C, TNFSF4, NCR2, USP12, LINC00184, CNOT9, HIVEP1, TIGAR, IDO2, ITK, NFKBIA, TRAF3IP3, JAKMIP1, CCND2, LOC100506371, RAB3IL1, CCDC141,
CCL5, STX11, CTLA4, JAML, BATF3, ADGRG5, PRB3, GPR183, CCL17, RRN3P2, FLJ13224, CCT7, IFNA8, ARHGEF10, TANK, DUSP11, KIF2A, HUS1B, ODAPH, PRMT1, NOL10, DMD, TRAV24, TPRG1, PCDH8,
DNAJC27-AS1, SYT4, ADGRA3, GRIN3B, PLAGL2, GNAL, GJD2, ACER1, EDA2R, HCP5, MINDY3, RPTOR, SLC27A2, EBI3, SOS1, GPR15, NUBP1, FAXC, SMARCAL1, CD80, FSIP1, CCL22, ASXL1, C20orf204, OR6A2,
THOP1, SLC25A46, LAP3, SPATA31F1, IL22, HIP1, ATIC, FNDC9, INPP1, GALM, ADPRH, CD4, ZFP57, WDR43, FARS2, MOB1A, CXCL13, DUSP2, NIM1K, LOC388942, IL2RB, BLM, MIR155HG, SETMAR, RASGRP1,
ASZ1, IKZF5, FDXR, NCALD, HIBCH, DMC1, ZPLD1, HES7, CSF2, MS4A6E, SLAMF1, PYHIN1, IL26, DENND1C, CD226, HYAL6P, ZC3H12D, NAF1, COL9A2, IGLV3-25, KYAT3, ENTPD1, TSLIG3A, PNO1, LOC100652931,
MAP3K20-AS1, ATP2C1, DNAJC6, ZBTB32, DNA2, CCDC178, XPC, TRIM21, ARRB2, TTBK1, ATP8B4, PUS10, SH2D1A, BHLHE22, SMARCA2, CD86, PGLYRP3, LINC01588, HBS1L, NPBWR2, CHRND, DUSP15, HLA-DPA1, UBE2L6, WDR48,
PPY, RBM19, PPP3CB, PSTPIP1, XRCC5, SLC9A5, PYROXD2, WWOX, CD3E, RASGRP3, NOBOX, CD3G, ZNF267, GTF3A, RBM45, GNG2, AEN, CYP17A1, SMAP2, TNFSF14, CLEC16A, TNFRSF1B, CD3D, XCR1, SP140,
TRAV20, EXOC2, POLN, RTKN2, LOC100505784, STRIP2, FOXP1, PTPN7, UBE2NL, OR8G2P, MCOLN2, GEMIN6, ZC2HC1A, PCBP1-AS1, HAPLN3, OR10C1, APOL4, LINC01816, PCGF1, LOC401463, TNFRSF25, ADTRP, GEMIN5, CCDC86, NOC3L,
TRERF1, KIR2DL1, CCR5, TRUB1, FBRS, FAS, FAM216B, CYP2C19, CES5A, MAP4K1, ABCD4, DOK1, EGR2, TCEANC2, UNC119, BLOC1S2, ABRACL, PIGF, SLC12A1, C1D, MAT1A, ATRIP, RGS8, LCP2, ZC3H12C,
MCTP2, LSP1, RBMY2FP, LINC02877, LINC00158, EXOG, ETS1, CUL1, HLA-DOA, HLA-DRB6, PPM1M, IL23R, IL10RA, EXOSC7, C10orf62, BRD7, SMC6, ST7, HLA-DPB1, IRF1, HCG26, IGSF3, CD70, WDR38, PRDM1,
PPP4R1L, RBMXL1, GVINP1, LOC1720, LOC100505501, PDILT, NCAPH, PADI4, TAF1B, ZAP70, LYRM4, FAM107B

Low expression (117):
DPY19L4, PRSS3P2, PHF1, CLSTN1, LZTFL1, FLJ40288, GGA2, ZNF652, IGHV3-9, ZBED3, CALCB, CUX1, SLC44A1, TMEM9, IDH2, CLOCK, TBC1D8, LOC100506498, SH3RF1, LHFPL2, LZTS2, GPRASP1, TSC22D1, PTPN12, ATP6V1G1,
TRIM44, CMIP, ZNF395, TM9SF3, PDP1, CYP3A7, KRAS, ASAP1, MAPK1, MED13L, SALL3, FAM234A, GSE1, ADH4, GLG1, LRP6, METTL23, ITM2B, RBMS1, OR10H1, DRC4, GAS2L1, LPGAT1, RRBP1, PSAP,
SPTBN1, ARPIN, PPP3CA-DT, MAN1B1, TRAK1, TBC1D1, WASF1, FTCD, ZNF35, TCEAL1, KIAA0513, LOC100506207, GTF2IRD1, THNSL2, LTC4S, TLN2, DTNB, RNASET2, TSC22D2, CCDC106, LOC339166, NHSL3, SDCBP, BEND4, ARHGAP12,
CTPS2, LGMN, FNBP1L, PTP4A2, SPTY2D1, TXNRD3, AGTRAP, SMIM14, KLHDC8B, DNAH14, OSBPL1A, PCGF2, LINC01023, ZCCHC14, PRKCI, PHKA1, WASL, CKAP4, NTN5, AXIN1, TYRO3, DNMBP, CCDC54, TCF7L2, MINDY2,
ZNF629, SMAD1, TFAP2E, GPR156, SERTAD3, PCDHB12, PDLIM1, USP53, CORO1C, KLF10, USP6, C1QB, CARTPT, PIGV, NACAD, DMTN, RNF130
